Organism: Caenorhabditis elegans
Source: GTRD 18.06
Method: at least one ChIP-seq meta-cluster of the factor in the promoter, -1000 to +100 bp from the transcription start site

Bound genes (108):
- T06C12.16 (ncRNA)
- M02F4.t1 (tRNA-Gly)
- Y7A9D.63 (ncRNA)
- W01D2.3 (Receptor expression-enhancing protein)
- F32E10.10 (ncRNA)
- Y43F8C.22 (ncRNA)
- cpr-9 (Peptidase C1A papain C-terminal domain-containing protein)
- 21ur-10205 (ncRNA)
- 21ur-7955 (ncRNA)
- C02D4.t1 (tRNA-Ile)
- F25F6.t1 (tRNA-Glu)
- F55A11.13 (ncRNA)
- K11H3.9 (ncRNA)
- F25F6.4 (ncRNA)
- F08G5.t2 (tRNA-Gln)
- sup-5 (tRNA-Trp)
- chst-1 (Carbohydrate sulfotransferase chst-1)
- ZK154.8 (ncRNA)
- 21ur-11966 (ncRNA)
- C46C2.8 (ncRNA)
- T28B4.14 (ncRNA)
- T10B9.11 (ncRNA)
- 21ur-6279 (ncRNA)
- 21ur-5640 (ncRNA)
- C27H5.9 (ncRNA)
- K02C4.2 (DUF19 domain-containing protein)
- ZK622.t1 (tRNA-Ala)
- F08G5.t3 (tRNA-Gln)
- ZK1321.4 (PDZ domain-containing protein)
- ZK899.9 (ncRNA)
- C53C7.t1 (tRNA-Ser)
- M02F4.t2 (tRNA-Glu)
- mir-51 (ncRNA)
- T28B4.t1 (tRNA-Phe)
- F22F1.t6 (tRNA-Met)
- 21ur-7423 (ncRNA)
- C16B8.t3 (tRNA-Pro)
- Y7A9D.62 (ncRNA)
- Y7A9D.t1 (tRNA-His)
- Y7A9D.65 (ncRNA)
- T10B9.12 (ncRNA)
- T02E1.9 (ncRNA)
- Y7A9D.64 (ncRNA)
- C33G3.12 (ncRNA)
- F55A11.10 (ncRNA)
- C42D8.14 (ncRNA)
- ZK622.8 (ncRNA)
- C33E10.7 (pseudo)
- F12F6.11 (ncRNA)
- C02B4.t1 (tRNA-Ile)
- F25F6.3 (ncRNA)
- F08G5.18 (ncRNA)
- F08G5.21 (ncRNA)
- ZK899.10 (ncRNA)
- wrt-3 (Warthog protein 3)
- C02D4.10 (ncRNA)
- B0523.6 (ncRNA)
- ZK154.t4 (tRNA-Gly)
- gcy-33 (Soluble guanylate cyclase gcy-33;guanylate cyclase)
- ZK154.t3 (tRNA-Gly)
- C42D8.t1 (tRNA-Ile)
- Y54G2A.45 (Fungal lipase-type domain-containing protein;Lipase_3 domain-containing protein)
- C41C4.15 (ncRNA)
- ZK899.t1 (tRNA-Pro)
- Y75B12B.11 (DUF7808 domain-containing protein)
- C14B9.t2 (tRNA-Leu)
- sre-23 (Serpentine Receptor, class E (Epsilon))
- F38G1.t2 (tRNA-Asp)
- F12F6.17 (ncRNA)
- F57F5.t1 (tRNA-Ile)
- W01D2.9 (ncRNA)
- T03F7.8 (ncRNA)
- C41C4.9 (uncharacterized protein)
- Y54G2A.70 (ncRNA)
- F25F6.t2 (tRNA-Thr)
- W03C9.9 (ncRNA)
- F55A11.11 (Phosphoglycerate mutase family protein)
- K10H10.11 (ncRNA)
- dhs-8 (SDR family NAD(P)-dependent oxidoreductase)
- C33G3.t2 (tRNA-Lys)
- srpr-1.1 (ncRNA)
- R11.t3 (tRNA-Tyr)
- 21ur-6721 (ncRNA)
- F36H1.17 (ncRNA)
- C41C4.11 (ncRNA)
- K02C4.8 (ncRNA)
- C04A11.t1 (tRNA-Leu)
- R11.t1 (tRNA-Tyr)
- T03F7.14 (ncRNA)
- ZK265.10 (ncRNA)
- F38E11.14 (ncRNA)
- C02B4.3 (Phage_int_SAM_5 domain-containing protein)
- W05B2.8 (ncRNA)
- Y75B12B.12 (ncRNA)
- R11.t2 (tRNA-Tyr)
- F22F1.6 (ncRNA)
- F57F5.7 (ncRNA)
- F22F1.9 (ncRNA)
- K11H3.11 (ncRNA)
- Y54G2A.t3 (tRNA-Asp)
- 21ur-2237 (ncRNA)
- C16B8.t2 (tRNA-Pro)
- C53C7.t2 (tRNA-Ser)
- ZK622.4 (LIM zinc-binding domain-containing protein)
- K11H3.t2 (tRNA-Ser)
- ZK154.6 (E5b protein;Transmembrane protein 210)
- C14B9.13 (ncRNA)
- C02D4.8 (ncRNA)

Factor: imb-1 (Importin N-terminal domain-containing protein)
